Organism: Homo sapiens
Source: DSigDB
Evidence: kinase inhibitor profiling, MRC panel

Targets (1):
- MINK1 (misshapen like kinase 1): 14.0% of control activity at 10.00uM

Compound: Torin1
